microRNA set: NONMMUG019668
Species: Mus musculus
Database: miEAA, NPInter precursor

microRNAs (2):
- mmu-mir-27a
- mmu-mir-27b
